Organism: Gallus gallus
Source: Gene Ontology annotations
Aspect: biological process
Evidence codes: IEA electronic annotation

Genes annotated directly (1):
- SMO (smoothened, frizzled class receptor): involved in, IEA

GO term: ventral midline determination
The regionalization process in which the area where the ventral midline will form is specified.
Identifier: GO:0007371
Parent terms: is a regionalization; part of ventral midline development
